# detection of stimulus

Organism: Homo sapiens
Source: Harmonizome dataset GO Biological Process Annotations 2015
Set type: biological process

The series of events in which a stimulus is received by a cell or organism and converted into a molecular signal. (Gene Ontology, GO_0051606)

Genes (627):
OR10H4, OR10AD1, OR6C76, OR1M1, APOE, OR8A1, OR6K3, OR51F2, CNGB1, OR1I1, OR10W1, OR51L1, OR13D1, OR52N1, OTOP1, OR3A2, OR2L8, PARP1, OPN3, OR11H6, OR2F1, OR4D9, OR51I1, OR2T2, OR2AT4,
SLC12A2, KCNMB4, OR4C46, OR4D2, OR14A16, OR52D1, TAS1R1, PIEZO1, STRC, RHO, APOA1, PKD2, OR2T29, OPN1SW, TAAR5, OR10A2, AZGP1, TAS2R1, RDH10, PGLYRP3, OR4F6, OR5M10, RCVRN, LRP8, PARG,
OR52L1, OR6C68, OR6C74, CST4, TIMELESS, OR10A3, OR2B11, APOC2, OR10G8, RTP4, OR8J3, OR10H5, OR51Q1, GNAT2, LDLR, OR2T5, OR14J1, OR10A5, OR51B6, RGS9, OR7C2, OR8B4, TLR1, STIM1, ARRB2,
OR6B3, ABCA4, OR5AU1, OR6K2, OR4C15, OR5M11, RDH11, TAS2R3, OR10G3, LPO, OR8B12, RP1, OR5L1, OR8G5, OR6F1, OR4D6, OR1E1, OR4N2, TAS2R7, OR10G7, OR4C13, ATP2B2, P2RX2, OR2A2, NTRK1,
OR8H1, OR13J1, KCNA1, OR5M1, CDS1, OR5M9, OR6C6, TAS2R39, OR11L1, OR4A5, OR8K1, OR52K2, OR2C1, OR1S2, LXN, DRGX, OR4S2, OR13C2, CASR, OR2T34, OPN4, OR2T35, TAS2R4, OR10S1, OR1F1,
OR7G3, OR5AR1, OR1J1, OR11H4, CNGA3, OR10H2, CACNB4, OR6N2, OR10G9, OR2W3, CD1D, TAC1, CNGA4, ELOVL4, OR51B2, OR52J3, OR2G2, PLEKHB1, OR51B4, NLRC4, GRM6, TRPC3, OR6V1, OR2T27, OR2M2,
OR4F17, OR51E2, OR13H1, OR10T2, OR4X1, OR6S1, SLC24A1, TAS2R30, CNGA1, OR2T8, OR2AK2, OR10J5, HMGA2, ADGRV1, SDR16C5, LOXHD1, OR1E2, SDC3, RYR2, TAS2R13, NOX3, OR12D3, OPN5, OR4K1, OR12D2,
GNAT1, OR2T6, LPL, OR11H2, NR2F6, OR5F1, OR1L8, OR4M2, NMT2, OR2T12, OR4K13, OR4K15, CASQ2, OR5D14, OR2AP1, OR8B2, GRIN2B, GCK, OR4D1, OR1N2, PLB1, OR2T33, OR52E4, TGFB3, OR4M1,
OR5AK2, OR7D4, LRP1, OR5D13, OR9A4, ITGA2, KCNIP2, OR8B8, OR10K1, MKKS, GUCA1C, OR1G1, CADM1, TTR, OR9Q2, OR2L2, OR10AG1, PIGR, OR5J2, OR14I1, ADORA1, OR8K5, OR56B1, OR2B2, PGLYRP2,
CLPS, PDX1, GJA10, SDC4, OR2T4, CST2, TAS2R16, OR2A12, DHRS3, RBP3, PGLYRP1, OR2W1, OR4C6, OR10A7, OR5H6, OR5P2, CST1, OR6M1, OR11H1, CHRNA10, LHFPL5, OR7A10, OR52A1, OR2H1, RBP2,
ASIC2, NLRP3, OR5K2, OR2AE1, OR2AG1, OR4F5, PRKCA, SAG, TRPA1, APOC3, OR5T3, OR4D5, OR51E1, OR56A3, OR9Q1, OR2K2, OR2F2, TULP1, GRK1, OR51A4, PKD2L2, OR8D1, OR7A5, OR5C1, OR2B6,
AGRN, OR5A1, PDC, OR4L1, OR51S1, TREM2, PDE6C, OR5AS1, TAS2R19, OR1K1, FYN, PKD1, PITPNM1, OR1C1, OR13C8, MRPS35, OR2M5, OR6Q1, OR9G4, OR51M1, OR51G2, OR5AN1, OR5M8, OR51B5, SCARB1,
OR4P4, OR5K4, OR52H1, FNTA, NGFR, NPFFR2, NR2E3, TAS2R5, SDC1, CYB5R4, OR1D2, PIP, STRA6, OR2T1, TMC2, CABP4, GPC5, OR1L1, RLBP1, GUCA1A, OR5H15, CACNA2D4, OR6C4, OR4C3, SOD2,
CSRP3, TAS2R46, TAS2R10, OR2J3, GNGT2, OR13C4, OR5B17, OR11G2, TAS2R43, GUCY2D, OR8D4, OR5B2, OR8B3, OR6N1, OR9A2, OR5A2, MMP24, OR52M1, HSPG2, OR52N4, OR56A1, RDH12, PDE6A, OR6A2, NOD1,
OR52N5, RDH5, METAP1, OR51A2, OR8D2, OR7C1, OR13C3, TUB, OR7G2, BEST1, KCNMB1, RGR, BCO2, OR51T1, OR5B21, OR4A15, OR10G4, CRTAM, GPC1, TAS2R31, OR10P1, TAS2R38, RPE65, KCNMB3, OR2T3,
OR2A4, OR5H1, OR2T10, PKD1L1, OR5M3, OR51D1, OR8K3, OR5W2, OR10V1, OR6C1, OR7E24, OR52A5, OR14C36, OR11H12, OR10Z1, MRPS11, OR4A47, OR9K2, OR6K6, OR2L3, PNLIP, GPC3, OR4A16, OR52E2, OR8G1,
TLR4, TAS1R2, OR2C3, OR8U1, CNGB3, HTR2A, OR52W1, ARRB1, OR6C65, GPC4, DNAJA1, NAPEPLD, OR2L13, RGS9BP, RDH8, OR2G3, SSC5D, OR4X2, RRH, RBP4, OR4N5, SMO, JUP, SOX2, OR7G1,
OR5H2, CACNA1F, CA6, OR2D3, PIEZO2, NMT1, OR52N2, OR4F15, OR6B1, NOD2, OR2B3, OR7A17, OR52B6, OR5AP2, OR51A7, TCAP, GUCA1B, TNF, OR6C3, OR5P3, OR5I1, OR52R1, RTP3, OR5D18, OR13C5,
OR2S2, OR4K14, OR5D16, OR10A6, OR6C70, APOB, OR3A1, OR2V1, TAS2R8, TRPM3, OR56A4, OR8H2, OR2D2, TAS2R14, GPC2, OR6C75, SERPINE2, OR51G1, OR11A1, OR6B2, OR10J3, OR5B12, OR52B2, OR5V1, GNAT3,
OR6X1, AKR1C4, OR8U9, LY96, OR5K3, OR8I2, OR4C16, EPHB1, PPEF2, PNKP, TAS2R40, OR1Q1, PRKCQ, OR10H1, MRPS9, OR1S1, OR4Q3, OR2M4, OR8H3, METAP2, FECH, TAS2R9, OR56A5, OR2V2, OR1A2,
OR4K5, AIPL1, PKD1L3, OR2AG2, CALCA, OR2A14, ASIC3, OR9G1, OR4K2, TAS2R60, OR4F21, OR2J2, OR1D5, ABCG1, LRAT, OR52E8, OR1L3, OR4C12, TAS2R50, OR2Z1, OR56B4, OR4S1, TRPM8, TAS2R41, AKR1B10,
KIT, KCNMB2, LRP2, GNGT1, CNGA2, RBP1, LBP, OR13C9, CHRNA9, OR10J1, OR6C2, PPEF1, OR8J1, DENND5A, OR2M3, OR1A1, OR6P1, HPN, OR6Y1, SYT1, AKR1C1, TMC1, OR8U3, OR2L5, OR52I1,
ATP8A2, OR4D10, OR9I1, NKX6-1, GNB5, SDC2, PGLYRP4, EYS, OR5T1, OR5T2, OR10C1, PDE6G, OR5H14, OR7D2, OR1L4, OR13A1, OR2H2, OR51V1, PKD2L1, OR2Y1, OR4B1, OR4C11, PKDREJ, OR2M7, OR4K17,
OR5K1, AKR1C3, TACR1, MRPS26, OR10R2, TLR2, BCO1, TAS1R3, OR10X1, OR4D11, OR2A5, OR10K2, GPC6, UNC119, OR52E6, OR1N1, TLR6, OR13G1, FOXF1, KCNK4, OR10Q1, OR10H3, GNB1, OR5L2, FFAR4,
OR8S1, OR51I2, COL11A1, GUCY2F, OR52K1, APOA2, OR2T11, OR2G6, SOX4, OR1B1, OR6T1, TTN, OR52B4, OR2W5, OR13F1, OR1L6, PDE6B, OR5B3, OR52I2, DENND5B, OR1J4, OR2A25, OR5AC2, OR10A4, OR4F4,
OR1J2, OR3A3

Link: http://amigo.geneontology.org/amigo/term/GO:0051606
